microRNA: mmu-miR-331-3p
Species: Mus musculus
Database: DIANA-TarBase v9

Targets supported by HITS-CLIP (7):
Abr, Arhgap17, Gpr84, Kpna6, Prrc2a, Tnrc6b, Usp10

Targets supported by qCLASH (7):
- Cct4 (chaperonin containing TCP1 subunit 4)
- Ltap1 (lipid transport auxiliary protein 1)
- Nol6 (nucleolar protein family 6 (RNA-associated))
- Sez6l (seizure related 6 homolog like)
- Setd7 (SET domain containing (lysine methyltransferase) 7)
- Grk1 (G protein-coupled receptor kinase 1)
- Rasa1 (RAS p21 protein activator 1)
